laminin-511 trimer
Gallus gallus, Gene Ontology annotations

A laminin complex composed of alpha5, beta1 and gamma1 polypeptide chains.

Identifier: GO:0043259
Synonyms: laminin-10 complex; laminin-511 complex
Parent terms: is a laminin trimer
Aspect: cellular component
Evidence codes: IEA electronic annotation; ISS sequence or structural similarity

Genes annotated directly (4):
- LAMA5 (laminin subunit alpha 5): part of, IEA
- LAMB1 (laminin subunit beta 1): part of, IEA; ISS
- LAMC1 (laminin subunit gamma 1): part of, IEA
- LOC101748153 (laminin subunit beta-2-like): part of, IEA
